GO term: 1-phosphatidyl-1D-myo-inositol 4,5-bisphosphate catabolic process
Species: Sus scrofa
Database: Gene Ontology annotations
Description: The chemical reactions and pathways resulting in the breakdown of 1-phosphatidyl-1D-myo-inositol 4,5-bisphosphate.
Identifier: GO:1902634
Synonyms: 1-phosphatidyl-1D-myo-inositol 4,5-bisphosphate breakdown; 1-phosphatidyl-1D-myo-inositol 4,5-bisphosphate catabolism; 1-phosphatidyl-1D-myo-inositol 4,5-bisphosphate degradation
Parent terms: is a glycerophospholipid catabolic process; is a 1-phosphatidyl-1D-myo-inositol 4,5-bisphosphate metabolic process
Aspect: biological process
Evidence codes: IEA electronic annotation

Genes annotated directly (1):
- SYNJ1 (synaptojanin 1): involved in, IEA
